# calcium-dependent protein binding

Organism: Gallus gallus
Source: Gene Ontology annotations
Aspect: molecular function
Evidence codes: IBA biological aspect of ancestor; IEA electronic annotation; IPI physical interaction; ISS sequence or structural similarity

Binding to a protein or protein complex in the presence of calcium.

Genes annotated directly (4):
- CHP1 (calcineurin like EF-hand protein 1): enables, IEA; ISS
- S100A6 (S100 calcium binding protein A6): enables, IPI with CALD1 PMID:8925441; IBA; IEA
- S100A11 (S100 calcium binding protein A11): enables, IEA; IBA
- S100B (S100 calcium binding protein B): enables, IBA; IEA

Genes annotated directly: enables, IEA (19):
- ANXA1 (annexin A1)
- ANXA11 (annexin A11)
- ANXA6 (annexin A6)
- ANXA7 (annexin A7)
- CALM1 (calmodulin 1)
- CASQ2 (calsequestrin 2)
- CPNE3 (copine 3)
- MASP1 (mannan binding lectin serine peptidase 1)
- MASP2 (mannan binding lectin serine peptidase 2)
- PDCD6 (programmed cell death 6)
- PEF1 (penta-EF-hand domain containing 1)
- RBM22 (RNA binding motif protein 22)
- SEC31A (SEC31 homolog A, COPII coat complex component)
- SLC24A4 (solute carrier family 24 member 4)
- SPACA9 (sperm acrosome associated 9)
- STMN2 (stathmin 2)
- SYT8 (synaptotagmin 8)
- VPS37B (VPS37B subunit of ESCRT-I)
- VPS37C (VPS37C subunit of ESCRT-I)

Genes annotated directly: enables, IBA (11):
CRNN LOC101751678 LOC121107581 S100A1 S100A10A S100A14 S100A4 S100F S100Z SNTN TNNC1

Identifier: GO:0048306
Parent terms: is a protein binding
